Organism: Mus musculus
Source: miEAA, GO Annotations indirect mature

microRNAs (112):
mmu-miR-7035-3p, mmu-miR-434-3p, mmu-miR-185-5p, mmu-miR-344e-3p, mmu-miR-137-3p, mmu-miR-690, mmu-miR-340-5p, mmu-miR-17-5p, mmu-miR-342-3p, mmu-miR-669c-3p, mmu-miR-204-5p, mmu-miR-130b-3p, mmu-miR-23a-3p, mmu-miR-467g, mmu-miR-7217-5p, mmu-miR-466q, mmu-miR-211-5p, mmu-miR-7026-5p, mmu-miR-1191a, mmu-miR-671-3p, mmu-miR-27b-3p, mmu-miR-669f-3p, mmu-miR-29b-2-5p, mmu-miR-695, mmu-miR-203-3p,
mmu-miR-467f, mmu-miR-338-3p, mmu-miR-129-5p, mmu-miR-5101, mmu-miR-128-3p, mmu-miR-673-5p, mmu-miR-133a-3p, mmu-miR-7648-5p, mmu-miR-24-3p, mmu-miR-466i-3p, mmu-miR-335-3p, mmu-miR-34c-5p, mmu-miR-124-3p, mmu-miR-343, mmu-miR-694, mmu-miR-6951-5p, mmu-miR-1929-5p, mmu-miR-124-5p, mmu-miR-7b-5p, mmu-miR-7233-3p, mmu-miR-26a-5p, mmu-miR-31-5p, mmu-miR-568, mmu-miR-145a-5p, mmu-miR-3473c,
mmu-miR-6945-3p, mmu-miR-203-5p, mmu-miR-374b-5p, mmu-miR-680, mmu-miR-324-3p, mmu-miR-15a-5p, mmu-miR-19a-3p, mmu-miR-202-3p, mmu-miR-153-3p, mmu-miR-3572-3p, mmu-miR-181b-5p, mmu-miR-758-3p, mmu-miR-27a-3p, mmu-miR-1a-3p, mmu-miR-466l-3p, mmu-miR-16-5p, mmu-miR-216b-5p, mmu-miR-466f-3p, mmu-miR-9-5p, mmu-miR-410-3p, mmu-miR-92a-3p, mmu-miR-7042-3p, mmu-miR-369-3p, mmu-miR-455-3p, mmu-miR-202-5p,
mmu-miR-5119, mmu-miR-712-5p, mmu-miR-495-3p, mmu-miR-344d-3p, mmu-miR-30e-5p, mmu-miR-33-5p, mmu-miR-1958, mmu-miR-363-3p, mmu-miR-3067-5p, mmu-miR-136-5p, mmu-let-7a-5p, mmu-miR-494-3p, mmu-miR-425-5p, mmu-let-7b-5p, mmu-miR-377-3p, mmu-miR-1192, mmu-miR-183-5p, mmu-miR-200a-3p, mmu-miR-196a-5p, mmu-miR-6927-3p, mmu-miR-206-3p, mmu-miR-3061-3p, mmu-miR-2861, mmu-miR-7013-3p, mmu-miR-1948-3p,
mmu-miR-362-3p, mmu-miR-741-3p, mmu-miR-3082-3p, mmu-miR-3065-5p, mmu-miR-329-3p, mmu-miR-146a-5p, mmu-miR-1943-5p, mmu-miR-20a-5p, mmu-miR-882, mmu-miR-3473a, mmu-miR-653-5p, mmu-miR-34b-3p

microRNA set: positive regulation of stem cell proliferation (GO:2000648)
